microRNA set: GO0051899 membrane depolarization
Species: Homo sapiens
Database: miEAA, miRWalk GO mature

microRNAs (28):
- hsa-miR-186-5p
- hsa-miR-93-5p
- hsa-miR-196b-5p
- hsa-miR-92a-3p
- hsa-miR-16-5p
- hsa-miR-34b-5p
- hsa-miR-29c-3p
- hsa-miR-222-3p
- hsa-miR-15a-5p
- hsa-miR-26b-5p
- hsa-miR-335-5p
- hsa-miR-30a-5p
- hsa-mir-186
- hsa-miR-342-3p
- hsa-miR-150-5p
- hsa-miR-155-5p
- hsa-miR-7-5p
- hsa-miR-361-3p
- hsa-miR-149-5p
- hsa-miR-296-3p
- hsa-miR-103a-3p
- hsa-miR-34c-5p
- hsa-miR-1-3p
- hsa-miR-210-3p
- hsa-miR-124-3p
- hsa-miR-92b-3p
- hsa-miR-101-3p
- hsa-miR-199a-5p
